R4
Caenorhabditis elegans, Alliance of Genome Resources curated wild-type expression

Precursor of cells that form male sensory ray 4.

Identifier: WBbt:0006935
Parent terms: is a ray precursor cell

Genes expressed here (7):
- bro-1 (Core-binding factor subunit beta homolog bro-1): (Nematoda Life Stage, in situ reporter) PMID:17706957
- egl-5 (Homeobox protein egl-5): (Nematoda Life Stage, in situ reporter) PMID:12791273
- hlh-2 (Helix-loop-helix protein hlh-2): (Nematoda Life Stage, immunohistochemistry) PMID:11076762
- lin-32 (Protein lin-32): (Nematoda Life Stage, in situ reporter) PMID:18413715; (Nematoda Life Stage, in situ reporter) PMID:11003845; 1 more
- mab-20 (Semaphorin-2A): (Nematoda Life Stage, in situ reporter) PMID:10648234
- madd-2 (E3 ubiquitin-protein ligase TRIM9): (Nematoda Life Stage, in situ reporter) PMID:20627078
- rnt-1 (Runt-related transcription factor rnt-1): (Nematoda Life Stage, in situ reporter) PMID:16236764
